microRNA set: Limk1
Species: Rattus norvegicus
Database: miEAA, miRTarBase mature

microRNAs (1):
rno-miR-134-5p
